# response to fluoride

Organism: Rattus norvegicus
Source: Gene Ontology annotations
Aspect: biological process
Evidence codes: IDA direct assay; IEP expression pattern

Any process that results in a change in state or activity of a cell or an organism (in terms of movement, secretion, enzyme production, gene expression, etc.) as a result of a fluoride stimulus.

Genes annotated directly (10):
- Pon1 (paraoxonase 1): involved in, IDA PMID:24384758
- Aspn (asporin): involved in, IEP PMID:24967458
- Fis1 (fission, mitochondrial 1): involved in, IEP PMID:23007560
- Sirt1 (sirtuin 1): involved in, IEP PMID:24296261
- Atg7 (autophagy related 7): involved in, IEP PMID:24296261
- Mfn1 (mitofusin 1): involved in, IEP PMID:24958380
- Fas (Fas cell surface death receptor): involved in, IEP PMID:20568470
- Foxo1 (forkhead box O1): involved in, IEP PMID:25183529
- Atg5 (autophagy related 5): involved in, IEP PMID:24296261
- Col1a1 (collagen type I alpha 1 chain): involved in, IEP PMID:15552839

Further genes annotated to more specific terms (3):
Bcl2, Plcb1, Ncam1

Identifier: GO:1902617
Parent terms: is a response to chemical
Child terms with annotated genes: cellular response to fluoride (4)
